Organism: Homo sapiens
Source: Harmonizome dataset GeneRIF Biological Term Annotations
Set type: biological term
Association: gene-biological term associations from literature-supported statements describing functions of genes
Measurement: association by literature curation

Genes (20):
- IL2 (interleukin 2)
- GRP (gastrin releasing peptide)
- TAC1 (tachykinin precursor 1)
- NGF (nerve growth factor)
- CXCL11 (C-X-C motif chemokine ligand 11)
- JAK2 (Janus kinase 2)
- IL31 (interleukin 31)
- ECE1 (endothelin converting enzyme 1)
- CTSS (cathepsin S)
- GABRA2 (gamma-aminobutyric acid type A receptor subunit alpha2)
- CCL17 (C-C motif chemokine ligand 17)
- POMC (proopiomelanocortin)
- ATRX (ATRX chromatin remodeler)
- CCL26 (C-C motif chemokine ligand 26)
- MAGT1 (magnesium transporter 1)
- TLR7 (toll like receptor 7)
- SEMA3A (semaphorin 3A)
- CCL1 (C-C motif chemokine ligand 1)
- CFTR (CF transmembrane conductance regulator)
- CALCA (calcitonin related polypeptide alpha)

Gene set: pruritus
Pruritus is an itch or a sensation that makes a person want to scratch. This term refers to an abnormally increased disposition to experience pruritus. (Human Phenotype Ontology, HP_0000989)
